Protein kinase a family (PKA)
Drosophila melanogaster, FlyBase gene groups

Identifier: FBgg0000242
Parent terms: subgroup of Agc-kinases (AGC)

Members (4):
CG12069, Pka-C1, Pka-C2, Pka-C3
